Organism: Rattus norvegicus
Source: Gene Ontology annotations
Aspect: biological process
Further genes annotated only to more specific terms: 471
Evidence codes: IBA biological aspect of ancestor; IEA electronic annotation; IMP mutant phenotype; ISO sequence orthology; ISS sequence or structural similarity

Genes annotated directly (13):
- Slc20a1 (solute carrier family 20 member 1): involved in, ISS; IEA; ISO
- Elavl1 (ELAV like RNA binding protein 1): involved in, IMP PMID:33372336
- Ngf (nerve growth factor): involved in, IMP PMID:23934089
- Enpep (glutamyl aminopeptidase): acts upstream of or within, ISO | involved in, ISS
- Stat1 (signal transducer and activator of transcription 1): acts upstream of or within, ISO | involved in, ISO
- Stat4 (signal transducer and activator of transcription 4): acts upstream of or within, ISO | involved in, ISO
- Cited2 (Cbp/p300 interacting transactivator with ED-rich tail 2): involved in, ISS (occurs in hepatocyte); ISO
- Atg7 (autophagy related 7): involved in, IMP PMID:33372336
- Six2 (SIX homeobox 2): acts upstream of or within, ISO | involved in, ISO
- Lgr6 (leucine-rich repeat-containing G protein-coupled receptor 6): acts upstream of or within, ISO | involved in, IEA
- Polr3g (RNA polymerase III subunit G): acts upstream of or within, ISO | involved in, IBA
- Alkbh3 (alkB homolog 3, alpha-ketoglutarate-dependent dioxygenase): involved in, ISS; IEA; ISO
- Igf1 (insulin-like growth factor 1): involved in, IBA; ISO

Genes annotated directly: involved in, IEA (14):
- Hmgb1l2 (high mobility group box 1 like 2)
- Lgr4 (leucine-rich repeat-containing G protein-coupled receptor 4)
- Hmgb1l5 (high mobility group box 1 like 5)
- Mmp14 (matrix metallopeptidase 14)
- LOC108350839 (high mobility group protein B1-like)
- Lgr5 (leucine rich repeat containing G protein coupled receptor 5)
- LOC134483981 (high mobility group protein B1-like)
- Thpol1 (thrombopoietin like 1)
- Hmgb1 (high mobility group box 1)
- AABR07035218.1
- LOC134485624 (high mobility group protein B1-like)
- Hmgb1l3 (high mobility group box 1 like 3)
- Hmgb1l1 (high mobility group box 1 like 1)
- LOC134478941 (high mobility group protein B1-like)

Genes annotated directly: acts upstream of or within, ISO (118):
- Il12b (interleukin 12B)
- Ptges3 (prostaglandin E synthase 3)
- Abcg2 (ATP binding cassette subfamily G member 2)
- Tacc3 (transforming, acidic coiled-coil containing protein 3)
- Prdx1 (peroxiredoxin 1)
- Mcm7 (minichromosome maintenance complex component 7)
- Rpl29 (ribosomal protein L29)
- Colgalt2 (collagen beta(1-O)galactosyltransferase 2)
- Zfp36l1 (zinc finger protein 36, C3H type-like 1)
- Lrp2 (LDL receptor related protein 2)
- Lrp1 (LDL receptor related protein 1)
- Ndp (norrin cystine knot growth factor NDP)
- Dazap1 (DAZ associated protein 1)
- Smad4 (SMAD family member 4)
- Tgfb1 (transforming growth factor, beta 1)
- Kat2a (lysine acetyltransferase 2A)
- Rcbtb2 (RCC1 and BTB domain containing protein 2)
- Hmga1 (high mobility group AT-hook 1)
- Mre11 (MRE11 double strand break repair nuclease)
- Ext1 (exostosin glycosyltransferase 1)
- Lipa (lipase A, lysosomal acid type)
- Cd2ap (CD2-associated protein)
- Pdpn (podoplanin)
- Ndst1 (N-deacetylase and N-sulfotransferase 1)
- Lmx1b (LIM homeobox transcription factor 1 beta)
- Tp63 (tumor protein p63)
- Bcl2l1 (Bcl2-like 1)
- Dapl1 (death associated protein-like 1)
- Pax3 (paired box 3)
- Bax (BCL2 associated X, apoptosis regulator)
- Gnai2 (G protein subunit alpha i2)
- Cks1b (CDC28 protein kinase regulatory subunit 1B)
- Axin2 (axin 2)
- Bad (BCL2-associated agonist of cell death)
- Pax1 (paired box 1)
- E2f8 (E2F transcription factor 8)
- Ctnnb1 (catenin beta 1)
- Cert1 (ceramide transporter 1)
- Dram2 (DNA damage regulated autophagy modulator 2)
- Mki67 (marker of proliferation Ki-67)
- Pak1ip1 (PAK1 interacting protein 1)
- Il12a (interleukin 12A)
- Ankrd11 (ankyrin repeat domain 11)
- Slco2b1 (solute carrier organic anion transporter family, member 2b1)
- Sh2d2a (SH2 domain containing 2A)
- Rap1b (RAP1B, member of RAS oncogene family)
- Vegfd (vascular endothelial growth factor D)
- Foxc2 (forkhead box C2)
- Uchl1 (ubiquitin C-terminal hydrolase L1)
- Cep120 (centrosomal protein 120)
- Ift80 (intraflagellar transport 80)
- Terc (telomerase RNA component)
- Tacc2 (transforming, acidic coiled-coil containing protein 2)
- Fabp1 (fatty acid binding protein 1)
- Cks2 (CDC28 protein kinase regulatory subunit 2)
- Dicer1 (dicer 1 ribonuclease III)
- Smad2 (SMAD family member 2)
- Ankrd22 (ankyrin repeat domain 22)
- Dph1 (diphthamide biosynthesis 1)
- Cdcp1 (CUB domain containing protein 1)
- Ncf1 (neutrophil cytosolic factor 1)
- Cops2 (COP9 signalosome subunit 2)
- Oca2 (OCA2 melanosomal transmembrane protein)
- Ecd (ecdysoneless cell cycle regulator)
- Hoxb4 (homeo box B4)
- Gpx1 (glutathione peroxidase 1)
- Gpatch2 (G patch domain containing 2)
- Hhipl1 (HHIP-like 1)
- Ifnar2 (interferon alpha and beta receptor subunit 2)
- Bysl (bystin-like)
- Ostn (osteocrin)
- Ercc2 (ERCC excision repair 2, TFIIH core complex helicase subunit)
- Ccnd1 (cyclin D1)
- Mcur1 (mitochondrial calcium uniporter regulator 1)
- Il18rap (interleukin 18 receptor accessory protein)
- Il18 (interleukin 18)
- Stat3 (signal transducer and activator of transcription 3)
- Tbx20 (T-box transcription factor 20)
- Tyr (tyrosinase)
- Map7 (microtubule-associated protein 7)
- Tacc1 (transforming, acidic coiled-coil containing protein 1)
- Mcm10 (minichromosome maintenance 10 replication initiation factor)
- Slitrk4 (SLIT and NTRK-like family, member 4)
- Lmntd1 (lamin tail domain containing 1)
- Mcu (mitochondrial calcium uniporter)
- Nbn (nibrin)
- Morf4l1 (mortality factor 4 like 1)
- Shh (sonic hedgehog signaling molecule)
- Rasgrf1 (RAS protein-specific guanine nucleotide-releasing factor 1)
- Vegfa (vascular endothelial growth factor A)
- Txnrd1 (thioredoxin reductase 1)
- Xrcc5 (X-ray repair cross complementing 5)
- Lig4 (DNA ligase 4)
- Pes1 (pescadillo ribosomal biogenesis factor 1)
- Cul1 (cullin 1)
- Gnb1 (G protein subunit beta 1)
- Rrn3 (RNA polymerase I transcription factor RRN3)
- Ercc1 (ERCC excision repair 1, endonuclease non-catalytic subunit)
- Tbx1 (T-box transcription factor 1)
- Bcl2 (BCL2, apoptosis regulator)
- Lhx9 (LIM homeobox 9)
- Drc2 (dynein regulatory complex subunit 2)
- Anxa7 (annexin A7)
- Smad3 (SMAD family member 3)
- Cdk1 (cyclin-dependent kinase 1)
- Brca2 (BRCA2, DNA repair associated)
- Gnat1 (G protein subunit alpha transducin 1)
- Myh10 (myosin heavy chain 10)
- Brinp1 (BMP/retinoic acid inducible neural specific 1)
- Ppp1r8 (protein phosphatase 1, regulatory subunit 8)
- Thap11 (THAP domain containing 11)
- Bak1 (BCL2-antagonist/killer 1)
- Ccdc146 (coiled-coil domain containing 146)
- Fzd4 (frizzled class receptor 4)
- Kcnj8 (potassium inwardly-rectifying channel, subfamily J, member 8)
- Ccdc85c (coiled-coil domain containing 85C)
- Dach1 (dachshund family transcription factor 1)
- Gusb (glucuronidase, beta)

Genes annotated directly: involved in, ISS; ISO (10):
Cdk5rap3, Dlx5, Esrrb, Fbxw8, Naa60, Pdk1, Poc1b, Rhbdf1, Usp28, Yme1l1

Genes annotated directly: involved in, IEA; ISO (19):
- Ankrd45 (ankyrin repeat domain 45)
- Atad5 (ATPase family, AAA domain containing 5)
- Bap1 (BRCA1 associated deubiquitinase 1)
- Bop1 (BOP1 ribosomal biogenesis factor)
- Brat1 (BRCA1-associated ATM activator 1)
- Cntnap2 (contactin associated protein 2)
- Crk (CRK proto-oncogene, adaptor protein)
- Igfbp5 (insulin-like growth factor binding protein 5)
- Larp1 (La ribonucleoprotein 1, translational regulator)
- Ltk (leukocyte receptor tyrosine kinase)
- Map4k1 (mitogen activated protein kinase kinase kinase kinase 1)
- Melk (maternal embryonic leucine zipper kinase)
- Mrps27 (mitochondrial ribosomal protein S27)
- Nelfb (negative elongation factor complex member B)
- Otud6b (OTU deubiquitinase 6B)
- Sack1a (scaffolding CK1 anchoring protein A)
- Sack1b (scaffolding CK1 anchoring protein B)
- Sack1d (scaffolding CK1 anchoring protein D)
- Sdcbp2 (syndecan binding protein 2)

Genes annotated directly: involved in, ISO (27):
Chrd Csf1r Daxx Ddx41 Enpp1 Erbb2 Foxc1 Fpgs Glul Il6st Kank1 Lifr Mtnap1 Mvp Nog Nrg1 Ogfod1 Osm Ror1 Runx2 Scrib Setmar Tbck Tyk2 Ube2l3
Usp13 Uspl1

Shown not to apply (1):
- Mki67 : involved in, ISO

GO term: cell population proliferation
The multiplication or reproduction of cells, resulting in the expansion of a cell population.
Identifier: GO:0008283
Parent terms: is a cellular process
Child terms with annotated genes: inner cell mass cell proliferation (18); trophectodermal cell proliferation (4); growth plate cartilage chondrocyte proliferation (3); mesenchymal cell proliferation (16); glial cell proliferation (29); muscle cell proliferation (43); osteoblast proliferation (5); common myeloid progenitor cell proliferation (12); chondrocyte proliferation (18); germ cell proliferation (4); fibroblast proliferation (15); epithelial cell proliferation (130); myoblast proliferation (15); cell proliferation involved in embryonic placenta development (1); cell proliferation involved in heart morphogenesis (2); neural precursor cell proliferation (110); fat cell proliferation (5); leukocyte proliferation (112); hair follicle cell proliferation (4); cell proliferation in bone marrow (2); stem cell proliferation (37); cell proliferation involved in kidney development (9); Leydig cell proliferation (1); cell proliferation involved in heart valve development (1)
